# Tetany

Organism: Homo sapiens
Source: DisGeNET, all sources
Class: Finding

Score 0.3 or more (1):
- CNNM2 (cyclin and CBS domain divalent metal cation transport mediator 2)

Score 0.1 to 0.3 (23):
AKAP5 ARVCF CASR COMT CYP27B1 GNAS GP1BB KCNJ1 PTH RREB1 SLC12A1 SLC12A3 TBX1 TBCE HIRA UFD1 GCM2 SEC24C TCIRG1 CLDN16 CYP2R1 TRPM6 JMJD1C

UMLS: C0039621
